# HNF1B (HNF1 homeobox B) (part 3 of 4)

Organism: Homo sapiens
Source: GTRD 20.06
Method: at least one ChIP-seq meta-cluster of the factor in the promoter, -1000 to +100 bp from the transcription start site

Bound genes, continued:
RECQL4, CCDC146, ENSG00000236352, ENSG00000178457, RNF10, ACAP3, C2orf92, CDK17, MAGI2, UBALD2, VPS25, PFDN4, SLC25A14, FIP1L1, TTC9C, CTU2, TLN1, ARPC5L, GMFB, FAM227B, H4C1, ENSG00000258957, DNA2, NUP160, IRF1,
STIP1, AC005921.2, ZNF621, NARF, MORC2, COL4A5, ENSG00000196741, MIR4522, MEF2D, COX16, POP5, MRPL39, LTBP1, PRSS30P, TTC41P, CAMK1, ENSG00000256128, SLC25A35, SKAP1, BAIAP3, CKAP5, PAQR4, AC006458.1, CFAP52, AP003068.1,
LINC00471, ZBTB26, TJP2, TSPAN31, SVIL, TMED6, MLH1, SP1, NHP2, GANC, UBE2E3, RN7SKP175, NPW, ENSG00000258311, LRRC3, BACE1, LINC-PINT, GOLM1, SNRPD1, SMU1, ENSG00000274396, BANK1, RNU6ATAC11P, CSNK2B, NUP107,
RPA3, DDX24, INTS3, RSRC1, TPRG1L, ISX, FKBP15, AURKB, HAS2, PCSK9, PHLDB1, BRD2, CCNB1, POLR1H, ACAD8, SNORA63, TAF1, NIPBL, TAF1A, KCNQ5, ENSG00000258465, ENSG00000226803, LIPT2-AS1, IRX5, PGP,
PRPF18, UTP6, ABCA7, TRAPPC8, FBXL5, RPL21P87, MIR638, HRCT1, NEK2-DT, RHOQ, ENSG00000255835, LINC02226, ORMDL2, DRC10, MARCHF10, PARPBP, TP53INP1, TAT-AS1, LOC115308161, NAA35, LOC124901449, LRCH4, ENSG00000265982, MRPL42, ZFYVE27,
RN7SL353P, RN7SL525P, SNORA55, SNAI3-AS1, KIF23, RAD51AP2, PLPBP, KLHL18, TRAPPC11, AC005256.1, ENSG00000249069, MAP3K4, RPUSD2, SRPK1, NOP14, LMNTD2, LOC100420658, ENSG00000239969, ENSG00000233491, IARS2, TRAPPC14, TMEM256, AC144836.1, AC009812.1, AC006146.1,
NCDN, GPX2, C6orf136, MGAT5, GINS2, EPHA4, HDAC4-AS1, PTPRM, SCO1, TTC7B, AC005540.1, ANGEL1, PIN4, AC107081.2, CACNA1G, RNU6-821P, ENSG00000228917, CEND1, TIMM17B, ZSWIM4, RUMY2, TNFAIP8, DNAJB1, MRPL28, FGFR4,
NCOA2, ICE1, HOXC12, RNASEH2A, WTAP, RNA5SP217, MCM8, RNF40, PRR36, UTP4, SEC22C, MTREX, NDOR1, NDUFAF7, GSTP1, SNHG15, NUCB2, MAD2L1BP, PDE9A, HOXB5, ENSG00000230641, RBM28, AC019349.1, NPAS4, AC138123.1,
IVNS1ABP, ZNF829, MRE11, NBN, BMP5, MT-CYB, NT5C3A, LINC01730, IL12A, CDK11A, CLCN6, LUC7L3, GNAI2, ARHGEF9, FAM220A, ABCF2, TTC14, TAF11, UTP14A, ENSG00000255513, ENDOD1, CDIPT, RNF20, LOC124901526, ENSG00000259467,
BCL2L2, RNF5, IGFBP1, GMCL1, MPZL1, GPATCH3, ZNF281, STAG3L5P, GVQW3, TSTD1, CITED4, N4BP2L1, VWA8, DMTN, AL023803.3, PLS1, FAAP20, MOCS1, MRPL13, ENSG00000242337, XPO6, RFESD, PIGH, INPP5K, ARHGAP4,
ZSWIM1, RN7SL296P, KIF5B, TMEM72, CDR2, OCLN, CCT6P1, CEACAM3, LINC02028, ENSG00000228293, ZNF311, SPON2, COQ9, PDXDC2P-NPIPB14P, ENSG00000230046, CCDC39-AS1, ITGAE, CZIB-DT, DHX57, BLOC1S3, AKT2, MT-TA, NDUFS8, DDX42, CENPX,
HCG15, NOP16, TRAV13-2, PIGO-AS1, DIRC3, FRG1HP, NEK2, ITK, STAT5A, MIR4458HG, DOLPP1, ASB16-AS1, SPIN2B, FAHD2A, GLOD4, HDGFL2, SNORA9B, ARMH1, UBE2V1, HAPLN3, LPIN2, ENSG00000228124, SMYD3, THAP6, RN7SL446P,
SP140, CCT5, EIF5A2, DHX15, GUCA2B, RPS16, AL672277.1, ENSG00000232065, LIMCH1, ARL4A, LINC02984, CEP112, LOC101927018, SNX17, KIAA2012, SNORD11, SCFD2, ENSG00000120709, H2BC16P, BTRC, ENSG00000267475, VCL, SLC4A7, EMC1-AS1, ZNF416,
MSL3P1, ING2, BCAP29, PSMG3-AS1, MET, MARK3, ZNF77, ENSG00000255966, PNRC2, RPAP1, AGPS, RAD50, LSM10, GUSBP1, CSMD1, HSD17B7P2, DNAJB9, H1-3, PECR, DDX19A, RNA5SP85, MIR3188, HMGB3P22, PLAG1, ADPRHL1,
FZD5, B3GALT6, NHEJ1, ABLIM1, ADAT2, RAMAC, TP53I3, AL160290.1, SNORD19, UBE2F, HADHA, CDK2, BRI3, STRAP, RAB40B, LINC01091, ARL2, PFAS, MDN1, PACRG, TRRAP, ESD, BLOC1S5, LOC105372295, MORN5,
CUL2, TNFAIP6, LGI1, LRIG1, KCTD3, MIR186, SLC5A9, ASXL3, MYL12-AS1, AP4M1, AL078645.1, GREB1, AC010319.3, MXD4, WWP1-AS1, C11orf68, DPP4, CDKN2C, USP39, UBTF, PHRF1, METTL13, AOPEP, PRPF8, ENSG00000250678,
ACP2, EPB41, CLVS1, TBCCD1, ENSG00000279816, MRPS11, VPS26A, EPOR, GMPR, BRWD3, NME5, ARG2, BTG1, ENSG00000244879, SASS6, ADGRG7, SPDYA, C6orf58, SESN2, ABCC3, BAK1, SLC12A4, MT-TP, LSG1, CCDC190,
SSR3, KPNA6, MIR4276, RPS6KL1, SNORA16A, AC007923.1, PPP1R3B, FDXR, ARHGEF15, SDCBP2-AS1, ZNF292, ALKBH1, IPO5, PDXP-DT, ENSG00000230310, CAP1, GPX3, HERC4, PDSS2, HSPA1L, SCYL2, PRR14, PPP2R2D, APOLD1, PGD,
TOMM40, LOC124901990, USP49, MIS18A, ADD3, TTYH3, ARID3B, MAP1A, KIF13A, ADAD2, SENP1, CSNK1G3, RARS2, FAM221B, ATP5MC3, FLVCR1, OGA, ZNF324B, NPRL3, PPP1R21, LCMT1-AS1, AGAP2-AS1, FDFT1, TMX4, YTHDF3,
STX6, KCNQ1OT1, ETV1, TADA2B, PDCD4, PPIL1, LCOR, TYK2, C12orf76, ENSG00000231409, AC079384.1, LINC02321, TUBA3FP, RIT1, POFUT2, GTF2H3, KHDRBS1, ALDH7A1, POLA2, ENSG00000262660, ENSG00000262304, ZUP1, CDH13-AS2, UNC5A, BNC2,
NADK2, ENSG00000278969, RNU6-415P, ENSG00000267591, ALG1, CUEDC2, PPID, AC012181.2, GALK2, CENATAC, FBXO9, AL021878.2, CETN3, ADHFE1, LINC00562, H4C4, AL022311.1, C14orf93, NDUFA8, ZNF512, TNKS, CNKSR3, MAL2, LFNG, SLF2,
SLC16A13, YBX3, NFIX, NOLC1, CDIN1, FOSL1, FAM169BP, TMEM86B, ADAM10, CD55, DNM2, EID2, BIRC3, LINC01998, DDX59, HCG18, SLC40A1, HNRNPLL, PSMC4, ZFC3H1, DDX23, UBXN11, AL022157.1, LINC02831, VLDLR,
DENND5B-AS1, TRDD2, LINC00974, HMGA2, TRAPPC13, SNRPD2, ENSG00000198948, ENSG00000259288, CDKN2D, GNPDA2, BDNF-AS, CABLES2, E4F1, LINC01392, ZNF148, ARRB2, PEX11B, ZCWPW2, ZFP1, MGLL, LINC02166, RNU6-919P, RN7SKP193, THUMPD3, ZNF557,
TMEM59, DERA, HES1, KIFAP3, HERPUD1, ENSG00000262587, ZNF165, EFCAB14, MED7, MCTS1, ENSG00000203497, FYCO1, DOCK10, UGP2, PLD3, VPS41, CIART, AMOT, OPA1, LINC02569, ENSG00000260851, EFHC1, FRG1-DT, C16orf95-DT, ENSG00000268107,
SELENOW, ZNF418, CYLD, PRR11, ENSG00000203706, NAA20, AKIRIN2, PGK1, SRSF1, GALNT9, STK40, ANKRD16, MRPL38, AL033384.1, DAAM1, ZNF687, SMIM35, AC007378.1, FABP3, ZBTB10, MYO19, LOC100507250, TRIM31, AC242426.2, PALLD,
E2F7, CRYAB, CRYBB2P1, NUCLEOLIN, CAST, CCNI, ATPAF2, HNF1B, LINC00543, AC007686.3, RAP2A, H4C8, SULT6B1, ILF2, COX11, PNP, HMGN5, AC127002.2, RACGAP1, ALDOA, ZNF787, C10orf90, RPL35A, C12orf75-AS1, CASP8AP2,
RAD54B, TTLL11, GADD45B, FAM187A, EREG, EN1, H2AC12, ENSG00000237701, AP3D1, RBM14-RBM4, CDKN2AIP, IARS1, PLEKHG3, METTL4, PM20D1, PPP2R3C, RHEBL1, GDA, TMEM60, HKDC1, DCAF1, ENSG00000256100, BDH1, CDKL3, TRIM5,
HDAC9, ENSG00000249901, AC092422.1, HSDL1, ESYT3, SLC25A11, PGM3, PCDH9, PPP2CB, ANKRD49, CD44, ARL3, CNNM2, INTS4, KCNJ11, LCA5L, GHDC, DNAJC1, CLDN14-AS1, TTI1, AC004817.3, RPL36, PNKD, ETS1-AS1, DUSP10,
FAM133B, BKGD, HOXB4, LINS1, ZNF26, MASP1, TYW5, ENSG00000224897, FERMT1, DLGAP5, NDUFV2, NR3C1, RNU6-8, RPGR, CAPN12, ZNF649, MLPH, SDHAP3, UBL7-DT, RBSN, SFXN3, IFI27L1, PCNX4-DT, STARD5, CHCT1,
MANCR, MBOAT4, PI4K2A, DDIT3, RNU6-1340P, MED24, PRMT5-DT, L3MBTL1, FANCA, TCTN3, SUPV3L1, MCM9, AC073288.2, KIF1B, PEX39, RAB8A, AGTRAP, MIR22HG, SPTLC2, IFRD1, NIT1, RPL7L1, ERBIN, ZNF721, INTS5,
RGS21, STX12, SNX5, COQ8A, ZNF438, RALGPS1, ELOVL6, ZNF264, RRAGA, YWHAE, FBXO11, PDHA1, ENSG00000238266, PITPNA, TTC31, JMJD6, APEH, ENTPD1-AS1, AP001160.3, RBPMS, MRPL12, FHIT, MCM8-AS1, CDK2AP2, ANGEL2,
STPG1, WDR59, SNORD43, ANAPC7, ZNF574, AC022154.1, FAT1, PCDHGC3, SPTAN1, MTBP, TNNI3, ENSG00000270761, SNORD92, RXFP1, PDS5A, GAS2L3, KIAA0825, ENSG00000228154, DPP3, MRPL22, AC104123.1, PIGB, DDX25, MORC2-AS1, OGFOD1,
HPS5, MAF1, CLSPN, PHLPP1, ENSG00000259060, SPAST, ENSG00000279306, DGAT2, E2F2, SDCBP, RNF145, ENSG00000252473, LYZ, FNTA, S100A2, ZFAND6, CLN3, ENSG00000215067, MAN2A1, ZNF184, CD46, CEBPZ, TOGARAM1, HADHB, PSRC1,
LIN37, GOSR2, ENSG00000278863, KLHDC10, ENSG00000238279, HEXIM1, SUGT1, TRAPPC2, ENSG00000240373, WASHC5, AACS, TGFB1I1, INCA1, ERAP1, TLE3, PLOD3, PDP1, ZFHX3-AS1, KMT2A, FEZ2, ELK1, ENSG00000269998, AC020656.2, CFAP410, TTC23L,
UGT1A1, RBBP5, PLEKHB2, ESYT1, AC027601.3, ENSG00000280129, PCBD1, WDR47, AL080276.2, OR10J6P, ZC3H3, ENSG00000256083, SKA3, C1orf220, SS18L2, POLI, ENSG00000281501, TEAD1, NCOR2, DALRD3, HNRNPA0, PPP1R10, TLR4, AC005696.1, SREBF1,
ENSG00000254732, TSNAX-DT, NFATC4, WDR33, GTF2A1, ZNF398, C7orf25, SAC3D1, ENSG00000265257, MIR4525, CDC16, C1orf116, RBM33, ZNF654, MAGI2-AS3, STT3B, CDH20, SEPTIN8, EIF1, ATXN7, ARHGEF38-IT1, ENSG00000266904, FKBP9, ERH, LINC02614,
VTI1A, IRAG1-AS1, POP1, ENSG00000226853, NACA, MEF2A, RWDD2A, GGPS1, PRDX1, SATB2, ZBED11, MYO9B, AC005342.1, ZSCAN16, UBE2S, LINC01115, C10orf88, ZNF37A, CABCOCO1, PRCP, CENPU, AZIN2, AC068675.1, ZNF839, LOC105370921,
ENSG00000258941, KIF2C, GLIS2, SUGT1P1, HMGB1, UTS2B, ENSG00000235298, UQCC4, BRAT1, PARD3, NUDCD2, ENSG00000255292, TRMT6, WWTR1-AS1, BTBD16, CD59, ANK3, THAP1, ERI1, POLR2G, INKA2-AS1, MSX2, ELP6, ADAMTS6, USP2,
HELQ, SURF6, ENSG00000232104, Y_RNA, ENSG00000279374, KDM6A, FTL, H2AC8, LCORL, RABGEF1, ENSG00000274293, ZNF593, CACNA1A, ENSG00000240790, DAPK2, RAB3IP, AP3M1, ENSG00000223749, SON, RNU4-47P, PITX1-AS1, DEPDC4, PACRG-AS1, CACTIN, NUP58,
AC135507.1, PPP3CB, SAMM50, SLC38A11, ENSG00000227036, DORIP1, MRPL2, DCAF8, PDCD7, TTC39A, UQCRC1, MCM3AP, ZNF513, VAC14, ZNHIT3, RPLP1, AC025766.1, ZNF579, LOC124901194, R3HDM2, ENSG00000268889, RMI1, WWOX, ENSG00000224786, CD276,
CORO7, INSIG2, RNU2-17P, ELP4, ZNF431, UBE2N, GET3, EVI5L, COL27A1, ORC4, RIOK3, WBP2, FMN1, PRKCH, CETN2, AMBRA1, TOP1, ENSG00000215483, ENSG00000251802, TESK2, ELOVL5, ZSWIM7, SART3, ZKSCAN2, CRAMP1,
PASK, ZNF823, ENSG00000278987, SANBR, ENSG00000254929, TMPRSS11E, CDC14B, ZNF48, H2BC3, CCDC148, ENSG00000180389, AL035701.1, ECE2, TPR, YIPF5, ZNF485, DYNC1LI2, SP110, NLRP14, PSAT1, RPTOR, WDR6, L3HYPDH, MARCHF7, HOXB8,
FBXO46, ZNF791, EEF1GP7, CDK1, ZNF143, RNY4P23, LOC124900476, ASB9, TARDBP, FBXO16, MT-TE, POM121, CDH12, EHD4, PPP4R3A, TKFC, TTC16, TRIM33, CDH26, SNORD114-27, HOOK2, LOC100422399, SUSD1, ECI2-DT, AC104461.1,
LIX1L-AS1, POLDIP2, MRPS31, PSMA3-AS1, DSTYK, VIM, ZC3HAV1, PSMG4, AL356481.2, PPP1R15A, AC079305.1, RPS11, CNOT10, NTM, SETD4, LRPPRC, TRNT1, TMEM132A, BRD8, LRRC57, SLC4A1AP, HACD2, CELSR1, ENSG00000231840, ENSG00000282278,
RAI14, COPE, ENSG00000255710, STRADB, AF129075.2, ZNF211, ENSG00000255198, DNAAF4, FNTB, SNORD90, ZNF287, AC108488.2, SPDL1, TOMM7, MIR4638, RPS26, ENSG00000260443, ETFDH, MCU, PMF1-BGLAP, ARHGEF28, ZNF816, DNAAF11, NUP188, ME3,
MTAP, KNL1, ENSG00000280987, ZNF688, GPRC5C, PRRT3, WDR41, RSPRY1, YWHAQ, TACO1, TNFRSF10D, RNU6-800P, ZNF850-DT, ENSG00000251374, AAGAB, PRDM4-AS1, MATCAP1, LOC124904332, TAF6L, PCBP1, ENSG00000255972, ZNF506, EIF4B, CCDC28A, ARID1B,
MUC1, SAT1-DT, NSUN4, GPNMB, PLPP5, ENSG00000220804, ENSG00000263884, ANKRD54, RAD23B, ENSG00000270798, DYNC1H1, ARHGEF12, ENSG00000277072, ZNF396, ZNF555, CCDC13, RFT1, TMEM42, ENSG00000274605, SEC13, ZNF778-DT, WSB1, TBC1D1, ABCC2, PFKFB2,
H4C11, SCG5, FHOD1, MYO18A, RAD18, SPSB3, AURKA, POU3F1, AL031665.2, CFAP92, QTGAL, SNRPF-DT, HNRNPDL, LRRC40, SH3BGRL3, ENSG00000234690, ERI3, NDUFA5, CNOT11, CCDC3, SIN3A, AC087501.1, FKBPL, RPS4Y1, ZNF821,
GATAD2B, ENSG00000267375, GPHN, LAMTOR5, URB2, WDR73, PRDM10-DT, UBE2W, NRSN2-AS1, ACOT6, CSNK1G1, HCG25, BAZ1A, BTAF1, FAM110A, ZNF44, SPAG4, TAF12, RPS10-NUDT3, DENND6A-DT, TXK, NAV2, AC007249.1, UBR1, LOC124900193,
TEX14, DCUN1D4, TUT1, SMIM29, LINC01278, HERPUD2, WIPF2, SIDT2, CEP170B, EHD1, LINC01970, CTTNBP2NL, CCDC196, TSPAN6, ZNF526, SNHG29, CCNG1, AGK-DT, AC005786.2, IGSF9, ENSG00000273734, IGSF9B, STAT2, RPP38, SOCS2,
HCP5, TMED7-TICAM2, USP24, ZNF280D, ENSG00000248996, TMEM237, LRRK1, CHMP4A, LRRC14, GUSB, TOMM6, ZNF138, PQBP1, TTC14-DT, CEP85L, THG1L, ZBP1, RNFT1, AL138895.1, ENSG00000258653, LGALS2, H2AC17, CAD, CYB5R5, ENSG00000144455,
PYGO2, CRIP2, TMEM138, PTBP1, COPZ1, SLC10A3, ABCE1, ESCO2, DDC, RPS15A, AC092265.1, ATP10B, ATP6V0A1, SPRING1, HS2ST1, RALB, RNPS1, MT-TS2, ENSG00000255439, ENSG00000272146, RN7SL832P, AC027031.2, CPSF1, PPRC1, TMEM51,
RFX2, LINC01852, RN7SKP68, SEC24D, LAMC1, ZBTB38, TCN2, BBS10, WDFY1, AK5, PTK2B, RCC1L, STK38L, ENSG00000240050, ENSG00000267581, MAGOH-DT, ACBD3, COXFA4L3, RIBC1, LOC101928008, TMEM11-DT, AC002310.4, STARD7, GALM, TPRN,
SLC12A6, AL354919.2, LCA5, VPS51, ENSG00000235944, ENSG00000259171, STX16-NPEPL1, MAF, ITGA9-AS1, R3HDM2-DT, KDM4D, INO80C, SAAL1, USP28, RBM41, TCP11L2, ENSG00000130703, HARBI1, ADH4, TMX2, CAMK2D, CAAP1, TOX4, WAPL-DT, ENSG00000278236,
AL139317.3, MANSC1, PRRC2B, GIHCG, ENSG00000259595, AL133396.2, AC254633.1, NOM1, ISCA2, USP13, EXOC2, DHX8, ZNF486, RRP15, VAMP1, RORA-AS1, ARHGAP5, MCEE, TEX55, ZNF394, MINDY2-DT, AC073050.1, SIPA1L3, AP003419.2, QPCTL,
TEAD4, RUSF1-DT, MED14, ZNF830, TATDN1, CRB3, POLR2B, AC092941.2, AC022367.1, RAD51C, SNORA46, ZNF598, LRIG3-DT, ENSG00000258689, KAT6B, POGLUT2, LINC02432, PIAS3, BAG6, LOC112268411, PRRC2A, AKR1D1, HK2, LOC124900291, ZC3H6,
FAM107B, VPS26B, SIX3-AS1, ROBO1, C1orf35, TEX15, HDGFL3, CNOT3, COMMD4, MIR3923, STARD4, SMC1B, DEXI, ENSG00000183674, TMED2, NSMCE4A, GABARAP, STIL, C12orf60, LAMTOR4, LRIG2, BRPF3, NUDCD1, HSPB6, HYI,
ITGAV, LOC105372253, GLRX, GDI2, AC068831.6, KARS1, FRYL, MTOR, CRBN, PHKA2, SF3B3, ENSG00000197099, IGHMBP2, ASPM, SARNP, MTRFR, RMND5B, MCM7, KAT7, AC132192.1, ENSG00000164053, KIFBP, JARID2, ITFG2, ARPC3,
DYNC2I2, RABEP1, GFM2, ENSG00000261420, ENSG00000236018, SND1, ENSG00000233203, SRSF4, AQP5-AS1, TGILR, CFL1, ANKRD13C, RALA, ARSL, TRIAP1, XRCC6, RNF168, ITGA3, PAK2, RAB30, TCP1, ENSG00000277782, RN7SKP202, ENO4, GLUD1,
ENSG00000224311, HP1BP3, TSSK3, EIF2AK3-DT, TMEM126A, EPCAM, SLC25A25, MRPL37, WDR25, ATF7-NPFF, SLC18B1, LINC03064, HNRNPA3P11, CDC42SE1, SMLR1, CYC1, CCDC122, TMEM35B, ERCC2, SNORD67, RASAL2-AS1, ENSG00000265690, ASCC1, MBD5, AKAP11,
EXOSC8, LARP1, SEPTIN9, TUBGCP5, DTWD1, CFAP20, EARS2, PREPL, MBD1, ZNF397, CCN5, DUSP23, ENSG00000264920, SMIM31, TBPL1, ID2, EXOC5, TSPAN1, UGT1A3, IFT43, LINC02168, ZNF225-AS1, RN7SL346P, AF064860.1, RSBN1L,
PURB, COMMD5, LOC124900275, ZNF76, AC007834.1, FAM222B, FBXW11, STAG1, ESS2, GRIK1-AS3, MICALL2, ABTB2, ZNF214, ENSG00000234509, DCUN1D3, LIN54, EXOSC1, RFC5, ZNF268, NLRP2, ZNF584, CDC25A, MT-TN, GTPBP6, MIR302D,
SQSTM1, LINC03012, TMEM209, ENSG00000267653, ADRM1, PALMD, TLE1, MIR5091, LRR1, RNU6-762P, AC026691.1, ENSG00000271414, LRRC8A, TMEM232, RNU6-928P, BMAL1, SLC28A2-AS1, ENSG00000257666, LIAS, JPT2, ZNF212, LOC105369908, CRYZL2P-SEC16B, ZNF638, CASZ1,
ZKSCAN5, MIA2, CCDC150, PLCE1-AS2, SLC67A1, ZNF687-AS1, AVL9, PROSER3, NUDT13, PABPN1, SHFL, NEK11, ZMYM5, MYL12B, ENSG00000224727, ZNF622, ENSG00000260170, GIMAP2, ENSG00000268744, FLYWCH2, RBBP4, ENSG00000228782, BCKDHA, DUSP1, ZNF697,
LOC105372430, IL5, CDIPTOSP, PRKCI, MIDEAS, ENSG00000279909, MFAP3, CLNK, LRIG3, RB1CC1, RNF111, SRPRB, POLR1A, FRS2, UPP2, DCAF15, LOC389602, ENSG00000241146, FCSK, ENSG00000228288, MECP2, RWDD1, ETV5, RREB1, TSN,
DYNLRB1, SEC23B, HRH1, NFE2L1, PDZD7, LINC02906, B3GALT5, ZDHHC16, ENSG00000279533, NAGPA, ENSG00000229666, FRMD4A, RNF4, IFT27, ZNF544, MTERF3, MYO18B, H2BC17, ECHDC1, CD58, OSBPL8, CEP78, TMEM45A, ZDHHC6, AC005523.1,
PSMD9, SNORD66, TGFB2, MRPL47, DPF3, CHLSN, ENSG00000237174, PPP6C, ESRRA, NUB1, FNIP2, CMC2, RHOA, THAP3, VCPIP1, DNAJC25-GNG10, ENSG00000253822, ADAMTS17, DLG4, CSKMT, AK4, MICA, ZC2HC1C, ELMOD3, LTV1,
NMRAL1, UQCC6, PMF1, PHF14, PCGF1, KDSR, HNRNPL, TCF12, ARPC1A, FAM131A, NAA30, IPPK, ENSG00000262434, HOMER2, AC093627.3, DRG2, ENSG00000278144, C11orf24, AC010761.3, HEXIM2, POLR3K, MYOCD, GBA1, RHBDD2, ENSG00000188002,
PPP1R11, RPL26L1-AS1, DMAC2, MACF1, ZNF391, FGD4, AC022098.4, MIEF2, COX7B, ADD1, CACNA1D, RPS6KC1, SLC38A6, ENSG00000260302, MIR181A2HG, RBM5-AS1, TSFM, MTMR3, RFC2, GTSE1-DT, ATPSCKMT, NDUFAF2, NQO1-DT, ENSG00000248926, ENSG00000255951,
C1orf141, ZNF367, SAR1B, PATL1-DT, ZNF227, LINC00112, ENSG00000253428, RNU1-142P, EOLA1, SORCS1, ENSG00000265758, AC242426.3, CDH23, STXBP1, SETD6, ATAD3B, TSPAN19, BMS1P4-AGAP5, CLNS1A, CDC14A, JPT1, PCYT2, C15orf62, EVA1CP1, RAB27A,
XPO7, ENSG00000272617, DCTPP1, C1orf21, DNAJB12, SETX, AGBL3, MIR1289-1, AC092807.3, GOLT1B, C19orf47, ANKRD36C, RPSAP31, RPL5, COG1, RPL13, LXN, ZNF23, DYNLT2, TSNAXIP1, ENSG00000224093, USP1, BCL9L, LINC01778, JRKL,
ENSG00000270673, AC007950.2, NKAIN4, ENSG00000231569, LINC01484, STMN3, RNF6, TAOK3, ENSG00000260404, H2BC14, HERC5, CALR3, RNU5B-1, DBIL5P, ENSG00000230400, HBP1, EXO1, SLC25A45, SENP7, SNORD13, ENSG00000236677, GCC2-AS1, USP25, KRIT1, SPRYD3,
DDIT4, GRK5, PMEPA1, NHSL1, ACTR2, ENSG00000253330, USP19, CELF2-AS2, NECAB3, ASB8, CD74, ENSG00000282950, ENSG00000261882, TMEM123, ICE2, CHKB, KBTBD8, NDUFB11, TBL1X, PIGL, CBLB, SRSF6, ATG4C, METTL16, TCN1,
TMEM11, AMIGO3, EYS, MTOR-AS1, SRSF10, MDH2, ENSG00000272693, THUMPD1, H2AC20, RBMS2, DNAJC7, DDOST, CFAP69, EDEM3, SH2D4A, MYL11, RMC1, RPS7, ENSG00000270024, NPHP4, MRPL9, RPS29, SORD2P, CEBPZOS, MTCO3P43,
RAPGEF6, APOOL, DBNL, ZNF569, DICER1-AS1, ZNHIT6, WDR17, GPRASP1, PFDN6, ENSG00000259164, RPL34P18, TMBIM6, LETMD1, HTRA2, MAP4K3, ZNF276, ATOSB, ENSG00000280152, PCF11, ZNF280C, PPM1L, PRRC2C, ENSG00000260678, ELK4, SNORA2B,
PITRM1, RPL21P42, MARCHF6, PHF5A, UFL1, LNX2, TPCN2, CCDC18, UROD, PRORP, ANK1, INTS6, FRMPD2, LINC02387, MID1, TAF1C, SMARCAL1, KDM5A, IGFL2, C19orf53, SLC31A1, SORBS1, FKTN, ISLR2, ENSG00000230992,
TEF, ENSG00000237352, SFTA3, COX17, NR3C2, TMEM109, BCL2L2-PABPN1, EGR1, EMC7, RAB5A, CCDC192, PICART1, NDUFA3, RETSAT, TM4SF1, CDC42EP1, SOX18, LINC01426, SLC38A8, TFB1M, PDE4D, SRSF9, CYTH2, DENND1B, NUFIP2,
LINC03040, ENSG00000280426, MED28-DT, PUM3, NLE1, AK2, SHCBP1, EIF5, LIPG, ENC1, KRABD4, SPATA41, RNF31, ENSG00000282995, PGAP1, LOC105376805, RNFT1-DT, FRAT1, ENSG00000230593, RMND5A, SNAPC2, PPP6R2, AL137798.1, PPP2CA, AL356310.1,
THSD4, ENSG00000260018, BPGM, AKR1E2, ENSG00000204060, PTK2, FIS1, AC239799.1, SNORD53, PRPF31, RITA1, ENSG00000272933, MRPS12, GMPS, ALG11, BEGAIN, MRTO4, LANCL2, SNX12, BET1L, RIC8A, RANBP1, IFT140, PEX16, SHH,
CCDC6, NDUFA10, KCTD21-AS1, RDH14, ZNF782, SMIM15, SMC2, AC244250.1, LINC00641, NDUFA7, LINC01089, RSPH4A, USP8, AL392046.1, TMEM94, MACROD2, IL18, TXLNA, LMTK2, TEX10, ACO2, PXMP4, DOCK7-DT, PPIE, HOXA10,
TMEM186, AC060766.6, HCFC2, ENSG00000279584, DDX51, PNMA1, VPS13B, SNORA1, SLC9A1, NOCT, SQOR, POLR1HASP, COX7A2, NCOA7, LYRM7, PCLAF, TXNL1, LOC105374428, RUMY1, GLO1, ASF1A, BTBD10, EEFSEC, PAQR9-AS1, STX7,
NAP1L1, ZNF672, RFX5, PTMA, CCDC69, PLEKHM1, NR4A2, AC073323.1, GAL3ST1, ZC3H11D, AC004231.3, DDI2, SUPT20H, MID2, HNRNPC, NAP1L2, IMMP1L, CTPS1, RBM27, GGCT, SAT1, MPP1, ASH1L, USP2-AS1, IST1,
ACTN3, ENSG00000280056, TUBGCP6, RASSF4, ENSG00000233255, C3orf18, FGFR1OP2, PIP5K1A, RPS5, AC105137.2, LIMS1-AS1, ANXA7, EEF1E1, TTC27, ZNF84-DT, PSIP1, ENSG00000255121, ZNF252P, TRPC7, TRMU, PDIA6, AC090607.5, H2BC10, ZNF585A, TTC32,
ARID5A, CEP131, SEM1, FBXO38, MAPK14, PLA2G12B, GLB1, SDHA, IL23A, MGA, DGUOK, ZNF146, ENSG00000260572, AC008507.2, VTRNA1-1, CDK5RAP1, TSPYL2, ARVCF, SCAI, TTC4, AC004895.1, ERC2, PEMT, ENSG00000233639, GLI2,
RALGAPA2, SACK1D, PDXP, TECR, ZSCAN31, TTC23L-AS1, SLCO4A1-AS1, TRIM6, MIR103B2, DPY19L2P2, KCTD7, MIR548AW, AAMDC, PDP2, RTN4IP1, ENSG00000180385, TUBB2B, MRPS2, OSTM1, DHRS13, NUP205, ENSG00000264057, NAPG, KLB, TOMM22,
MIR924HG, RPS28, TBC1D2, RGS17, ZNF182, PUS10, HLA-DOA, RPLP0, PEX13, HUS1, VIM-AS1, ENSG00000254699, GLT8D2, RBM23, TAF5, RC3H1, NEXN, AC114401.1, AP001267.2, VTA1, PARP2, BAG5, CCDC174, SNRPA1-DT, LSM4,
GSAP, ANKRD24, CYP46A1, MRPL43, ANKRD17, VASH2, SRFBP1, LMAN2, DDC-AS1, RNU6-798P, C10orf143, EPN1, LINC00706, SPATA33, SASH1, UBA2, ANAPC15, ZNF365, GOLT1A, PPP1R35, SEC11C, MBNL1, NOXA1, PLA1A, GUCA2A,
MAGED1, SNORD95, PYURF, TMEM217, DUSP6, ENSG00000279322, UNK, NAGA, C11orf52, ATG9A, BZW1, G3BP2, RCOR1, ENSG00000269749, THOC1, MRPL18, ENSG00000276528, AL161756.1, LINC02882, AC117383.1, FO704657.1, HLX, COG3, AC073896.4, CCDC8,
TBC1D4, DHX35, TMEM167B, SF3B5, DNAJB11, RETREG2, MTO1, UBR4, SDHAF2, RBFOX2, IL1RAP, CIC, CTDSPL, CDKL5, ENSG00000274259, TFIP11-DT, HGFAC, ENSG00000205794, MRPL35, AC026316.2, POLR1B, NPDC1, ZNF335, AP000424.2, TTC21B,
RBM34, MARS1, YKT6, YIPF4, ENSG00000270149, STK25, KLHDC2, SNORD84, ZNF738, EVA1A-AS, VCAM1, TRAF5, ENSG00000279471, SAT2, FDXACB1, TEDC2, CCHCR1, DPY19L2P1, PCP4L1, TMUB2, SH3BGR, MIS12, MAPK10, GFAP, AC026780.1,
MARCHF8, ENSG00000272459, LSR, ZNF136, AC145285.6, AARSD1, TMEM200B, AIG1, RPL22L1, MORF4L1, ENSG00000283515, KGD4, SUZ12, EXD2, LOC284788, HGS, ENSG00000254170, ACTR3, ADGRF1, ERCC1, DNAI4, LRRC56, AC011445.2, ENSG00000224157, CENPA,
ZNF581, DCDC1, RPN2, PRR5-ARHGAP8, ZNF221, MCMBP, CEP295, RNU7-18P, ENSG00000258982, SPTSSB, LSM14B, MBTD1, PCDHB9, AC098934.4, E2F6, ZNF770, IDH3B, CD2BP2, DDX39A, ERLIN1, EXOC3L4, OXNAD1, SLC12A5, ZNF717, TTLL13,
POM121C, H2AC4, USP7, PCDH1, THAP12, ZNF818P, FIBP, METTL27, SEC31A, CREG1, PAQR9, ATG2A, ENSG00000259615, AL358472.4, ENSG00000228393, MICOS10, RTKN2, ZFPL1, FAM135A, NUS1, NDRG4, MFF, GPR137C, SEC24C, RNU6-1048P,
POLDIP3, SNORD114-21, FITM2, SNUPN, ALKBH6, AP003692.1, KMO, HMG20A, NACA4P, SETDB1, RPS2, ZBTB8B, MAP4K2, CFAP46, PPP4R1, FBXL8, LIPT1, CECR3, THAP7, RPL37, TSPYL1, MAFK, METTL2A, MSH5-SAPCD1, SAP130,
ENSG00000216775, CIAO2A, ZNF611, CNIH4, YIPF3, GJB1, LOC124900361, BAALC, CCNB1IP1, SNX32, CCDC82, ACTR8, E2F1, GIRGL, CCDC186, TMEM254, LOC101928016, ELAPOR1, CDC123, CREB3L4, MAPKAPK3, CYP2B6, C20orf96, C3orf52, HAP1,
TMPRSS4, TRIM9, PCGF3-AS1, LOC101928893, AC020934.2, METTL14-DT, ENSG00000228055, BAZ2B, C11orf98, AC103702.1, AC097478.2, GLRX5, PARP3, WDR55, RPS24, H2BC18, RAD54L, SMARCE1, MIMS1, CCNC, ENSG00000258186, TPST2, YJU2, LGALS8, SERPINA10,
AC092171.4, AL592146.1, ICA1L, PTK6, SMPD4, LRFN4, LEMD2, RPL6, FUNDC1, AC011373.1, MXD3, ARHGAP26, RASSF1-AS1, DAD1, TNS2, HLA-A, AL135902.2, TIPRL, DNAJC19, ENSG00000267261, DNTTIP1, GLG1, EBNA1BP2, ENSG00000256591, PLK4,
NCEH1, WWTR1, PIWIL4-AS1, HOXC9, SNHG17, AC092944.1, ZNF780B, DDIAS, C1orf159, FAM86C2P, XPC, SLC2A9, OGG1, RPS27A, MEA1, TSPEAR, SLC4A8, SEC62, GSTA2, AQR, TIPARP, RAVER1, SHOC1, SOD1, SPC24,
TRMT112, LNPK, ANKRD42-DT, STX3, CRTAM, NOTCH2, COPS2, NELFE, AP003064.2, INCENP, INTS8, TPD52L2, ENSG00000229473, ARHGAP11B-DT, LINC02774, PIAS4, AC007881.3, FASTKD1, PRRT2, SNORA57, AC092757.3, SERBP1, ACAP2, CPEB1, LOC124902629,
NHERF4, HACL1, ENSG00000279029, WRN, LCMT2, SLC25A19, ENSG00000228404, ENSG00000244619, ENSG00000272734, ARAP1, TMEM131, NAPRT, ATP5F1E, IFI16, FGD6, GAS2, RABGAP1L, VXN, AC125494.1, CACNB1, ENSG00000249572, MASTL, NRL, MAP3K5, CAV2-DT
